hsa-miR-21
Homo sapiens, Harmonizome dataset TargetScan Predicted Nonconserved microRNA Targets

microRNA 21. microRNAs (miRNAs) are short (20-24 nt) non-coding RNAs that are involved in post-transcriptional regulation of gene expression in multicellular organisms by affecting both the stability and translation of mRNAs. miRNAs are transcribed by RNA polymerase II as part of capped and polyadenylated primary transcripts (pri-miRNAs) that can be either protein-coding or non-coding. The primary transcript is cleaved by the Drosha ribonuclease III enzyme to produce an approximately 70-nt stem-loop precursor miRNA (pre-miRNA), which is further cleaved by the cytoplasmic Dicer ribonuclease to generate the mature miRNA and antisense miRNA star (miRNA*) products. The mature miRNA is incorporated into a RNA-induced silencing complex (RISC), which recognizes target mRNAs through imperfect base pairing with the miRNA and most commonly results in translational inhibition or destabilization of the target mRNA. The RefSeq represents the predicted microRNA stem-loop. [provided by RefSeq, Sep 2009] (NCBI Entrez Gene Database, 406991)

Link: http://www.targetscan.org/cgi-bin/targetscan/vert_70/targetscan.cgi?mirg=hsa-miR-21
Set type: microRNA
Association: target gene-microRNA associations predicted using nonconserved miRNA seed sequences
Measurement: association by computational motif search

Genes (206):
PGM1, EPM2A, ARHGEF7, NKIRAS1, RSAD2, ABHD12B, C7, KHDC1, RAB6D, CEP97, KCNJ10, NEGR1, ANKS1B, MALT1, RTKN2, KHDC1L, SYT15, CFAP300, NIPAL2, NRL, FRMD3, PLAA, NCAPG, ZNF839, ALDH1A1,
RNF32, TYW3, ANGPTL5, B3GAT2, PPP1R3A, MCMDC2, LUM, CALCB, SPDYA, IRAK1BP1, CCDC121, SACM1L, G2E3, SMC1B, ATXN10, UBE2D1, LZTFL1, PTPRG, TMPRSS11BNL, CLDN8, PDAP1, HSD17B4, LAMA4, POLR3B, SEPTIN10,
PM20D2, HS3ST4, OLFM3, PPP1R3D, BBS12, LRRC66, NIN, NCAPD3, SPEF2, REPS1, MARCHF6, PLEKHG7, NPPB, CLIC2, ZNF200, ZNF483, LRRIQ3, ZNF326, PGRMC2, HNMT, SP100, ARL1, CLTRN, RETSAT, MAST4,
CCDC142, TSNAX, C8orf44-SGK3, ZNF680, TPRG1L, ZGRF1, TSPO, USP53, SGK3, DMRTC1B, FAM156B, FAM156A, ZNF461, CLIP4, C4orf33, DMRTC1, CNBP, DLG1, AFG2B, MSTN, FAM177B, LYRM7, ATP2B4, TGM4, RAD51AP1,
ABCD3, ARFRP1, ANXA1, RPL36A, FANCI, SLC5A7, GTPBP10, CALD1, CENPQ, GLDN, SLC2A1, LTV1, MAP10, SOS2, EGLN1, VSNL1, ZNHIT6, BNIP2, SLC16A10, RCCD1, MATR3, ZNF708, SIRAL1, SLC35F5, CNOT8,
GK5, CDK2AP1, NEK11, SLC2A4RG, CD1A, CTR9, TEX12, SAA2, SLC22A15, PDLIM5, RBM15B, SMURF2, RAD21, LGR6, DDX55, FZD6, IL1B, GP9, CFL2, NUP42, RCOR3, ZNF576, FGL2, ZFPM2, CD47,
THAP5, ZXDA, CFAP418, ACKR4, FAM133A, MED28, BDH2, ZNF518A, PRKAA2, MTMR6, CGN, AMER1, CYP3A5, DIPK1C, RNF6, RASSF6, SERPINB5, RNF103, KCTD18, PRPF39, FOXO1, MTRF1, FDX1, TENT5A, ZNF10,
ERP44, NEK7, DNAJB9, ITGB1BP1, TBC1D2, MED21, NSUN2, PRR5L, H2BC18, SAMD9, NLRC5, PTGER3, LANCL3, RANBP3L, ZNF20, RTN4, WWTR1, TNFRSF10B, SMCO3, LPA, OR8J1, ZNF100, ZRANB1, CCDC85A, CENPP,
ARID4A, TMEM68, SALL3, ADPRM, GRHL2, PFN2
